background diabetic retinopathy
Xenopus laevis, Alliance of Genome Resources disease annotations

This is the earliest stage of diabetic retinopathy, which involves damaged blood vessels in the retina beginning to leak extra fluid and small amounts of blood into the eye.

Identifier: DOID:13208
Synonyms: BDR; non proliferative diabetic retinopathy; nonproliferative diabetic retinopathy; NPDR
Parent terms: is a diabetic retinopathy
Evidence codes: IEA electronic annotation

Associated genes (12):
- cat.2.L (catalase, gene 2 L homeolog): marker via orthology, IEA based on CAT (Hsa)
- pdgfb.L (platelet derived growth factor subunit B L homeolog): marker via orthology, IEA based on PDGFB (Hsa)
- map3k8.L (mitogen-activated protein kinase kinase kinase 8 L homeolog): marker via orthology, IEA based on MAP3K8 (Hsa)
- pdgfb.S (platelet derived growth factor subunit B S homeolog): marker via orthology, IEA based on PDGFB (Hsa)
- a2m.S (alpha-2-macroglobulin S homeolog): implicated via orthology, IEA based on A2M (Hsa)
- cat.3.S (catalase, gene 3 S homeolog): marker via orthology, IEA based on CAT (Hsa)
- cat.3.L (catalase, gene 3 L homeolog): marker via orthology, IEA based on CAT (Hsa)
- flt1.L (fms-related tyrosine kinase 1 L homeolog): marker via orthology, IEA based on FLT1 (Hsa)
- map3k8.S (mitogen-activated protein kinase kinase kinase 8 S homeolog): marker via orthology, IEA based on MAP3K8 (Hsa)
- cat.2.S (catalase, gene 2 S homeolog): marker via orthology, IEA based on CAT (Hsa)
- cat.L (catalase, gene 1 L homeolog): marker via orthology, IEA based on CAT (Hsa)
- flt1.S (fms-related tyrosine kinase 1 S homeolog): marker via orthology, IEA based on FLT1 (Hsa)
